Organism: Mus musculus
Source: Gene Ontology annotations
Aspect: cellular component
Evidence codes: IBA biological aspect of ancestor; IEA electronic annotation; ISO sequence orthology; ISS sequence or structural similarity

Genes annotated directly (3):
- Golga7 (golgin A7): part of, ISS; IBA; IEA; ISO
- Zdhhc9 (zinc finger, DHHC domain containing 9): part of, ISS; IEA; ISO
- Golga7b (golgin A7B): part of, IBA

Further genes annotated to more specific terms (9):
Sptlc2, Sptssb, Ormdl3, Ormdl2, Gm6993, Sptlc3, Ormdl1, Sptssa, Sptlc1

GO term: palmitoyltransferase complex
A protein complex with palmitoyltransferase activity.
Identifier: GO:0002178
Parent terms: is a transferase complex
Child terms with annotated genes: serine palmitoyltransferase complex (9)
